# high-affinity iron permease complex

Organism: Candida albicans SC5314
Source: Gene Ontology annotations
Aspect: cellular component
Evidence codes: IBA biological aspect of ancestor; IEA electronic annotation

A protein complex composed of a multicopper ferroxidase that oxidizes Fe(II) to Fe(III), and a ferric iron permease that transports the produced Fe(III) into the cell. In high-affinity transport the transporter is able to bind the solute even if it is only present at very low concentrations.

Genes annotated directly: part of, IEA; IBA (4):
FTH1 FTR2 FET3 FTH2

Genes annotated directly: part of, IBA (4):
FET31, FET34, FET99, FTR1

Identifier: GO:0033573
Synonyms: high affinity iron permease complex
Parent terms: is a plasma membrane protein complex; is a transmembrane transporter complex; is a ferroxidase complex
